O-acyl-L-carnitine transmembrane transporter activity
Aspergillus nidulans FGSC A4, Gene Ontology annotations

Enables the transfer of O-acyl-L-carnitine from one side of a membrane to the other. O-acyl-L-carnitine is the condensation product of a carboxylic acid and carnitine and is the transport form for a fatty acid crossing the mitochondrial membrane.

Identifier: GO:0015227
Parent terms: is a quaternary ammonium group transmembrane transporter activity
Aspect: molecular function
Evidence codes: IBA biological aspect of ancestor

Genes annotated directly (1):
- ANIA_05356 (carnitine:acyl carnitine antiporter): enables, IBA
